Oxoproline metabolism iModulon
Staphylococcus aureus USA300, iModulonDB, dataset staph_precise165

Function: Misc. Metabolism
Category: regulatory
Method: independent component analysis of an RNA expression compendium
Expression variance explained: 0.56%

Member genes:
- ycsG (USA300HOU_RS08545): iron transporter [Inorganic ion transport and metabolism]
- ybgL (USA300HOU_RS08550): hypothetical protein [Function unknown]
- accC (USA300HOU_RS08555): acetyl-CoA carboxylase biotin carboxylase subunit [Lipid transport and metabolism]
- accB (USA300HOU_RS08560): acetyl-CoA carboxylase biotin carboxyl carrier protein subunit [Lipid transport and metabolism]
- kipA (USA300HOU_RS08565): allophanate hydrolase [Amino acid transport and metabolism]
- kipI (USA300HOU_RS08570): allophanate hydrolase [Amino acid transport and metabolism]
